NPAS4 (neuronal PAS domain protein 4)
Homo sapiens, ChEA3 tissue library, brain

Content: genes co-expressed with the factor in samples of this tissue

Co-expressed genes (300):
EGR4 ARC EGR3 PTGS2 RP11-1060J15.3 AC017028.1 FOSB NR4A1 AC026369.1 TEX101 RP11-652G5.2 KRT8P31 PRR9 USP17L24 USP17L25 USP17L26 TSPYL2 SLC22A24 IMPDH1P11 MUC6 TSPAN7 NR4A3 CACNA1C FAM153A SLC22A8
SIAE RP1-130L23.1 RP11-766F14.2 OR13J1 MFAP1P1 USP17L2 IGSF9B CACNA1B STUM CHD5 RP11-185J20.2 HLA-V RP11-216M21.1 DLGAP2 USP17L22 KRTAP5-1 GPS2P2 FAM153B ANKRD30BL TNRC18P1 YJEFN3 PKNOX2 RIMBP2 RP11-118G23.4 RP11-556G22.1
CTD-2146O16.1 MTUS2 FOXF2 AMMECR1LP1 RP5-926E3.1 CIT USP17L11 CXCR3 PCNT ANKRD24 NPIPB5 RP11-434C1.5 KCNT1 SPTBN4 C4orf50 LST1 RP11-441M10.1 RP11-293B7.1 MUC20P1 SBF1P1 RBPMS2P1 AP000438.4 RP13-36G14.3 ATXN3 ZFHX3
LOXHD1 RP11-10G15.4 MCEMP1 JAKMIP3 PRSS51 AC007875.2 TAMALIN MICAL3 KCNB1 NRG3 CCDC144A CCDC144BP FAM153CP CICP4 FAM90A20 PTCH2 C17orf107 CSMD1 DLGAP3 KNOP1P4 ADGRB1 HYDIN2 FAM50A CYP2A7 CH17-472G23.4
FAM90A15 SORCS3 CACNA1D COX6CP15 GRIN1 DMAC1P1 PHB1P2 GSG1L TRANK1 KCTD10P1 ZDHHC11B HRH2 PCLO EGR2 R3HDM1 RP11-1212A22.1 GLP2R CACNG8 APOBEC4 TSPOAP1 SNX18P4 RP11-459O16.7 DNAH1 PITPNM2 MLIP
VPS53 TRPS1 MROH1 GOLGA8B NPIPB4 EPB41L2 KSR2 UNC80 PNPLA7 PDZD2 FOSL2 KCNS2 AC018442.1 RP11-146D12.6 RP11-327I22.3 ZBTB45P2 TSPY5P NPIPB3 HRNR GOLGA8A TMEM132D TRIM17 VIPR1 CCNL2P1 JAKMIP1
RP11-536C10.3 SHANK2 DSCAML1 KALRN CFAP46 RGS12 TTN CCDC57 PKD1P5 PRB2 GXYLT1P3 DENND3 CACNA1A RYR2 CATSPER2 HIGD1AP8 KCNMA1 KIAA1328 FAM135B GRM7 AC005477.1 ERC2 AC068279.3 LRFN5 RP11-486B10.4
PKD1P6 KCNH1 NPAS2 SZT2 IQCJ USP17L6P CACNA1I UNC13A RP11-452D2.2 AP3B2 NETO1 PLEKHG5 RGPD8 RPS29P22 ZBTB45P1 NTRK3 AJAP1 SYT7 MAGI2 ERICH3 PLCH2 MPRIP HOMER1 USP17L4 BTBD8
CES4A EIF4HP2 LMO7 LMTK3 TESPA1 RP11-231C14.4 CACNA1E AC009299.4 RP11-797H7.1 TLK2P1 RYR1 KRT8P48 KYNU SMG1P7 RP11-958N24.1 NCOR2 SAFB2 PPFIA2 SMLR1 ST8SIA5 RP13-726E6.2 ATP9B CCDC136 AL596220.1 LRFN2
TBC1D10C ADAM32 SYCE1 GRIN2B FMN1 CYB5R4 RP11-317F20.2 LRRK1 PTPN5 FAM228B ATP6V0CP1 CCDC61 FAM241A KRTAP5-2 RFPL4AP3 CDH9 SYN3 DPY19L2P1 CCDC125 ATP2B3 BDP1 ZNF469 MUC4 B4GALNT2 ANKRD33B
AC098826.5 SH3PXD2A PDE4DIP TRPM2 SLC4A10 ROCK1P1 RP11-1212A22.4 COL24A1 CSMD2 FLRT2 BICDL1 RAP1GAP SHANK1 UBAP1L SRRM3 DLGAP1 SDHCP2 MNMIP1 DOCK3 FSIP2 BAIAP2 CNTN3 WASH5P TRIM9 SNX18P8
ACOT11 NEDD4 CFLAR SCN8A RP3-399J4.4 SHISA7 ADARB2 SMG1P3 CCPG1 WNK2 XAF1 LENG8 PPIP5K1 BSN AC006427.2 KLRD1 CACNA2D3 ANKRD26P3 SCGB3A2 ELFN2 GPR61 LRRC7 SLC24A4 NFAT5 KCTD9P1
